# somite development (GO:0061053)

Organism: Mus musculus
Source: miEAA, GO Annotations indirect mature

microRNAs (81):
mmu-miR-466l-5p, mmu-miR-1912-3p, mmu-miR-335-3p, mmu-miR-369-3p, mmu-miR-669m-5p, mmu-miR-762, mmu-miR-669a-3-3p, mmu-miR-3473c, mmu-miR-673-5p, mmu-miR-668-3p, mmu-miR-466c-3p, mmu-miR-344e-3p, mmu-miR-466b-3p, mmu-miR-363-5p, mmu-miR-590-3p, mmu-miR-410-3p, mmu-miR-669a-3p, mmu-miR-140-5p, mmu-miR-301b-3p, mmu-miR-1b-5p, mmu-miR-467g, mmu-miR-466d-3p, mmu-miR-758-3p, mmu-miR-210-3p, mmu-miR-27b-3p,
mmu-miR-135b-5p, mmu-miR-466i-5p, mmu-miR-466k, mmu-miR-17-5p, mmu-miR-674-5p, mmu-miR-135a-5p, mmu-miR-181a-5p, mmu-miR-466a-3p, mmu-miR-466n-3p, mmu-miR-466m-3p, mmu-miR-142a-5p, mmu-miR-425-5p, mmu-miR-190a-5p, mmu-miR-125b-5p, mmu-miR-717, mmu-miR-501-5p, mmu-miR-154-5p, mmu-miR-26a-5p, mmu-miR-466h-5p, mmu-miR-27a-3p, mmu-miR-466d-5p, mmu-miR-1192, mmu-miR-669m-3p, mmu-miR-669f-3p, mmu-miR-653-5p,
mmu-miR-362-5p, mmu-miR-466e-3p, mmu-miR-146a-5p, mmu-miR-329-3p, mmu-miR-204-5p, mmu-miR-466j, mmu-miR-324-5p, mmu-miR-7b-5p, mmu-miR-541-5p, mmu-miR-3473d, mmu-miR-340-5p, mmu-miR-126a-5p, mmu-miR-466p-3p, mmu-miR-495-3p, mmu-miR-7a-5p, mmu-miR-326-3p, mmu-miR-669o-3p, mmu-miR-467f, mmu-miR-5110, mmu-miR-344d-3p, mmu-miR-200c-3p, mmu-miR-466o-3p, mmu-miR-362-3p, mmu-miR-297b-3p, mmu-miR-466m-5p,
mmu-miR-466f-3p, mmu-miR-3097-3p, mmu-miR-466n-5p, mmu-miR-374b-5p, mmu-miR-466i-3p, mmu-miR-9-5p
